microRNA set: CASC10
Species: Homo sapiens
Database: miEAA, miRTarBase mature

microRNAs (1):
hsa-miR-92a-3p
